# ZNF503 human tf ARCHS4 coexpression

Organism: Homo sapiens
Source: Enrichr library ARCHS4 TFs Coexp
Set type: genes whose expression correlates most with the named gene across public RNA-seq samples
Resource: http://amp.pharm.mssm.edu/archs4

Genes (299):
RPS10, TCOF1, CSNK1E, NR2F2, PITX2, MEX3D, TMEM250, CCDC167, NPAS2, TMUB1, BCORL1, KDM5C, DZIP1, PPT2-EGFL8, LUC7L2, SLC27A4, HOXB6, HNRNPUL1, SPINDOC, CNOT3, TBC1D10B, ZNF629, ZNF358, FOXA2, RPL6P2,
ZNF787, CCDC85C, CIMIP2A, ALKAL1, MDK, STRN4, TMA7, UBE2M, HMGN2P4, HOXD13, KLHL15, NME2, HOXA5, EPN1, MARCKSL1, AC060834.2, HOXD3, UBL5, HTR2C, HOXA10, PCGF2, FOXD1, TMEM132C, SMARCA4, GTSE1,
KHSRP, ECI1, SHMT2, RP11-864I4.1, HASPIN, POLR2F, JUN, FKBP10, UBE2S, HEY1, SLC19A1, FZD2, BRD2, RPLP2, RPL31, RPS17, SCAF1, HOXB9, CARM1, RPL35, RP6-24A23.6, U2AF2, EPHB2, RABL6, PRRC2B,
CBARP, HOXC4, TMEM129, RPS7, RNF126, KHDRBS1, ZBTB12, MLLT1, HOXC11, RPL36A, COX8A, UBA52, RPL39, ADRA2C, AL589743.1, CCDC3, ELOB, TBX1, KCTD15, CYB5R3, HOXA9, PRRC2A, SRCAP, SAMD11, CBX4,
ZNRF3, RPL22, HOXA3, LMNB2, CDC25A, DHFR, HOXB8, FOXK2, ZDHHC8, RAC3, SHISA8, DDX54, NKX6-1, MXRA8, NKX2-5, APCDD1, B4GALT2, HOXA4, DVL1, PTMS, FBRSL1, NID1, SCRIB, ZNF282, NAA10,
KCTD1, BTBD2, IGDCC3, HEXIM1, MYBBP1A, PABPN1, FOXF2, RPL11, WIZ, POLR2L, FOXRED2, RNF40, RP11-468E2.2, SENP3, NKX2-4, IRF2BP1, ATF4, HOXC6, CTB-50L17.10, HOXB3, MTA1, SLIT2, CKAP4, H4C3, LMX1A,
AMOT, SSRP1, CDK16, MTATP8P2, SH3GL1, PRR14, MEN1, NFATC4, ODC1, RPS2, RPL18, ARHGDIA, ATP5MF, ENTREP3, RP4-613B23.5, HOXC9, FOXB1, RPS15, AP3D1, FAU, SCARF2, HOXD10, TPBG, CDT1, TMEM256,
RPS28, IRS4, CHCHD3, ANP32B, IER5L, HES4, SF3A2, PTBP1, GAS1, RPL32, DUS1L, AC009336.19, SCML1, SSR4P1, RPL35A, NKX3-2, BCOR, KRT75, UTS2R, HES1, AC005943.2, HCFC1, KIF7, MBD3, HMX1,
ANAPC11, ISYNA1, ZNF703, RNF187, EMD, AC009065.1, RBM42, LZTS2, EEF2, NBEAL1, RBP1, HOXD8, RPL9, ATP5MC2, CDC42EP1, ZNF598, RPL30, TWIST1, MPI, MSX1, HOXD9, CRTAP, C1orf35, RPL37, FGD1,
CHERP, H1-10, RPS4X, VASN, ZNF768, TLX3, SRM, FZD9, RPL41, ISL2, SPEN, AKT1S1, H1-0, PRPF19, RPL37A, SETD1A, ATP5MJ, NR2F1, ZNF777, ALYREF, NT5DC2, NDUFA11, HIGD1B, LINC02693, RPL13A,
SESN2, POU3F1, PRDM13, HOXA13, SAMD4B, CDKN2A, HS3ST3A1, ZMYND19, DMRTA2, SPACA9, TRIP6, RAB13, ATAD3A, RPL29, SLC25A10, DLX4, ADAMTS1, SYDE1, IRAK1, MAZ, HOXD11, MTCO3P12, NRARP, SNAPC4, SMAD6,
H2AX, SNRPD2, INO80E, SEM1, KIRREL1, LRP3, FBXL19, RP11-364P2.2, RCC1, PUSL1, RPL36, CTU1, FGFRL1, RPS8, MNX1, CTDNEP1, PCDH18, RAI1, SIX2, TMEM161A, HOXA11, RPLP1, KDELR1, TREH
